Disease: Maxillary Neoplasms
Species: Rattus norvegicus
Database: Rat Genome Database disease ontology annotations
Description: Cancer or tumors of the MAXILLA or upper jaw.
Identifier: DOID:9002201
Synonyms: maxillary neoplasm
Parent terms: is a Maxillary Diseases; is a Jaw Neoplasms
Evidence codes: ISO sequence orthology

Genes annotated directly (1):
- Smo (smoothened, frizzled class receptor): ISO from CTD PMID:24859340
